Organism: Homo sapiens
Source: Harmonizome dataset GO Cellular Component Annotations 2015
Set type: cellular component

Genes (194):
AHR, AHSP, APAF1, APOD, ATG14, BAG6, BECN1, BLOC1S1, BLOC1S2, BLOC1S3, BLOC1S4, BLOC1S5, BLOC1S6, CASP10, CASP8, CASP9, CCT2, CCT3, CCT4, CCT5, CCT6A, CCT6B, CCT7, CCT8, CFLAR,
CHUK, CIAO1, CIAO2B, CIAO3, CYB5R3, DDX3X, DTNBP1, EIF2AK4, EIF2D, ENO1, ENO2, ENO3, ERC1, FADD, FXR2, GET4, GUCY1A1, GUCY1B1, HBB, HBD, HBE1, HBG1, HBG2, HBM, HBQ1,
HBZ, HPS1, HPS3, HPS4, HPS5, HPS6, IDE, IKBKB, IKBKG, KXD1, MAP3K13, MAP3K7, MCTS1, METAP1, MMS19, MRPL4, MRPS18C, MRPS5, MRPS7, MTOR, NAA10, NAA11, NEFL, NUFIP1, PFKFB1,
PFKL, PFKM, PI4K2A, PIK3C2A, PIK3C2B, PIK3C2G, PIK3C3, PIK3CA, PIK3CB, PIK3CD, PIK3CG, PIK3R1, PIK3R2, PIK3R3, PIK3R4, PIK3R5, PIK3R6, PRDX3, PSMC4, PSMC5, PYCARD, PYDC1, REPIN1, RIPK1, RIPK3,
RPL10, RPL10A, RPL10L, RPL11, RPL12, RPL13, RPL13A, RPL14, RPL15, RPL18, RPL18A, RPL19, RPL21, RPL22, RPL23, RPL23A, RPL24, RPL26, RPL27, RPL27A, RPL28, RPL29, RPL3, RPL30, RPL31,
RPL32, RPL34, RPL35, RPL35A, RPL36, RPL36A, RPL36AL, RPL37, RPL37A, RPL38, RPL39, RPL39L, RPL3L, RPL4, RPL41, RPL5, RPL6, RPL7, RPL7A, RPL8, RPL9, RPLP0, RPLP1, RPLP2, RPS10,
RPS11, RPS12, RPS13, RPS14, RPS15, RPS15A, RPS16, RPS17, RPS18, RPS19, RPS2, RPS20, RPS21, RPS23, RPS24, RPS25, RPS27, RPS27A, RPS28, RPS29, RPS3, RPS3A, RPS4X, RPS4Y1, RPS5,
RPS6, RPS7, RPS8, RPS9, RPSA, SNAP25, SNAP47, SNAPIN, STX12, TCP1, TICAM1, TRIM40, TSC1, TSC2, UACA, UBL4A, UBQLN4, VAC14, WASHC4

Gene list: cytosolic part
Any constituent part of cytosol, that part of the cytoplasm that does not contain membranous or particulate subcellular components. (Gene Ontology, GO_0044445)
Link: http://amigo.geneontology.org/amigo/term/GO:0044445
